Organism: Homo sapiens
Source: Enrichr library GO Molecular Function 2026
Set type: genes annotated to a Gene Ontology molecular function
Resource: http://www.geneontology.org/

Genes (40):
CHD1L, WDR5, DNAJC2, BRD3, BRPF3, ING2, TAF1L, CCDC38, MLLT6, MLLT10, SPIN1, PHIP, PIH1D1, BRPF1, TP53BP1, THAP7, TONSL, BRD9, PHF14, RNF169, ATAD2B, MSL3, TDRD3, JADE1, STK38,
YEATS2, JADE3, BRD7, USP15, TAF1, BRCA1, MDC1, BRD1, L3MBTL1, JADE2, BRD4, HDGFL2, FMR1, UIMC1, BARD1

Set: Histone Reader Activity (GO:0140566)
